# mefenamic acid

Organism: Homo sapiens
Source: DSigDB
Evidence: approved drug, PubChem bioassay activity

Targets (13):
- CYP2C19 (cytochrome P450 family 2 subfamily C member 19)
- PPARG (peroxisome proliferator activated receptor gamma): Potency 43.6412 uM
- AKR1C3 (aldo-keto reductase family 1 member C3): Ki 0.3 uM; IC50 0.56 uM
- PTGS2 (prostaglandin-endoperoxide synthase 2): IC50 0.602 uM; IC50 2.9 uM
- AKR1C2 (aldo-keto reductase family 1 member C2): Ki 0.22 uM; IC50 6.97 uM
- CYP3A4 (cytochrome P450 family 3 subfamily A member 4)
- NFE2L2 (NFE2 like bZIP transcription factor 2): Potency 61.1306 uM
- CYP1A2 (cytochrome P450 family 1 subfamily A member 2)
- CYP2C9 (cytochrome P450 family 2 subfamily C member 9): Potency 7.9433 uM
- CYP2D6 (cytochrome P450 family 2 subfamily D member 6 (gene/pseudogene))
- AKR1C1 (aldo-keto reductase family 1 member C1): Ki 0.81 uM; IC50 3.91 uM
- PTGS1 (prostaglandin-endoperoxide synthase 1): IC50 0.116 uM; IC50 25.0 uM
- HIF1A (hypoxia inducible factor 1 subunit alpha): Potency 10.0 uM
